Gene list: Abnormal Third Ventricle Morphology MP:0000826
Species: Mus musculus
Database: Enrichr library MGI Mammalian Phenotype Level 4 2024
Set type: genes associated with a phenotype
Resource: http://www.informatics.jax.org/

Genes (19):
- Adamts3 (ADAM metallopeptidase with thrombospondin type 1 motif 3)
- Apaf1 (apoptotic peptidase activating factor 1)
- Arhgap35 (Rho GTPase activating protein 35)
- Casp9 (caspase 9)
- Coro1c (coronin, actin binding protein 1C)
- Dlg5 (discs large MAGUK scaffold protein 5)
- Foxc1 (forkhead box C1)
- Myo9a (myosin IXa)
- Napa (N-ethylmaleimide sensitive fusion protein attachment protein alpha)
- Otp (orthopedia homeobox)
- Otx1 (orthodenticle homeobox 1)
- Otx2 (orthodenticle homeobox 2)
- Psen1 (presenilin 1)
- Rala (Ras like proto-oncogene A)
- Rb1 (RB transcriptional corepressor 1)
- Smarcc1 (SWI/SNF related BAF chromatin remodeling complex subunit C1)
- Sox3 (SRY (sex determining region Y)-box 3)
- Tuba1a (tubulin, alpha 1A)
- Uchl5 (ubiquitin carboxyl-terminal esterase L5)
